# transaminase activity

Organism: Homo sapiens
Source: Harmonizome dataset GO Molecular Function Annotations 2023
Set type: molecular function
Association: gene-molecular function associations from curated gene annotations
Measurement: association by literature curation

Catalysis of the transfer of an amino group to an acceptor, usually a 2-oxo acid. (Gene Ontology, GO_0008483)

Genes (15):
BCAT1, MGAT4A, GOT1L1, ACCS, BCAT2, PSAT1, GOT1, AADAT, AGXT, GOT2, AGXT2, ABAT, ACCSL, OAT, CISD1

Link: http://amigo.geneontology.org/amigo/term/GO:0008483
